microRNA set: negative regulation of Notch signaling pathway involved in somitogenesis (GO:1902367)
Species: Homo sapiens
Database: miEAA, GO Annotations indirect mature

microRNAs (32):
hsa-miR-362-3p, hsa-miR-132-3p, hsa-miR-329-3p, hsa-miR-3622a-5p, hsa-miR-196a-3p, hsa-miR-548aj-5p, hsa-miR-548g-5p, hsa-miR-27b-3p, hsa-miR-335-5p, hsa-miR-181a-5p, hsa-miR-6862-5p, hsa-miR-548x-5p, hsa-miR-603, hsa-miR-513a-5p, hsa-miR-27a-3p, hsa-miR-6856-3p, hsa-miR-545-3p, hsa-miR-5685, hsa-miR-548p, hsa-miR-3120-3p, hsa-miR-146a-5p, hsa-miR-4253, hsa-miR-4269, hsa-miR-552-3p, hsa-miR-4690-3p,
hsa-miR-548f-5p, hsa-miR-125a-3p, hsa-miR-6715b-5p, hsa-miR-125a-5p, hsa-miR-564, hsa-miR-3663-3p, hsa-miR-3941
